Set: PMC2941458-pone.0012664.s015.xls-up Only es-Unnamed 1
Species: Homo sapiens
Database: Enrichr library Rummagene signatures
Study: PMC2941458
Set type: gene sets mined from supplementary tables of open-access papers
Resource: https://rummagene.com/

Labelled up (37):
E2F5, TTC9, GUCA1A, ADAMTS19, CNKSR2, HMGB3, CHST4, SMPDL3B, VWDE, PCDHB5, KIF21A, RMI2, AUTS2, UGT3A2, FOXO1, KCNMB4, GNA14, PLAAT1, GUCA1ANB-GUCA1A, CLDN4, SLAIN1, NFE2L3, IL17RD, NSUN7, UGT3A1,
TRIML2, WDR72, MARVELD2, GRPR, ZNF462, ARFGEF3, ATP1A2, CCDC169-SOHLH2, CD74, TMEM125, ZNF880, SOHLH2
